Organism: Saccharomyces cerevisiae S288C
Source: Saccharomyces Genome Database phenotype annotations

Genes whose perturbation gives this phenotype (1):
- APD1 (Apd1p): null, classical genetics, lethal on solid media at 25 µM and in liquid media at 50 µM PMID:30879301; reduction of function, classical genetics, mutation of highly conserved TLF domain cysteine, potentially involved in metallocenter coordination PMID:30879301; reduction of function, classical genetics, mutation of highly conserved TLF domain histidine, potentially involved in metallocenter coordinatio PMID:30879301; 1 more

Phenotype: resistance to chemicals: decreased (2,3,4-trihydroxbenzophenone)
Parent terms: is a resistance to chemicals: decreased
